Organism: Drosophila melanogaster
Source: Gene Ontology annotations
Aspect: biological process
Evidence codes: IBA biological aspect of ancestor; IDA direct assay; IGI genetic interaction; IMP mutant phenotype; IPI physical interaction

Genes annotated directly (31):
- Cul1 (Cullin 1): involved in, IGI with InR PMID:24068890
- dock (dreadlocks): involved in, IGI with Ptp61F, InR PMID:21707536; IGI with Ptp61F PMID:28544778
- Fmr1 (Fragile X messenger ribonucleoprotein 1): involved in, IMP PMID:22513101; IMP PMID:27090306; IGI with chico, lin-28, InR PMID:29212015; IMP PMID:29212015
- foxo (forkhead box, sub-group O): involved in, IMP PMID:12893776
- gig (gigas): involved in, IGI with InR, FB:FBgn0290397 PMID:11348592; IGI with InR PMID:11390358; IMP PMID:20585550
- Ide (Insulin degrading metalloproteinase): involved in, IGI with Pten PMID:24430872; IGI with foxo PMID:24430872
- ImpL2 (Ecdysone-inducible gene L2): involved in, IGI with Ilp2 PMID:18412985; IGI with InR PMID:18412985; IGI with InR PMID:38566182
- Lar (Leukocyte-antigen-related-like): involved in, IMP PMID:31784462
- mir-263b (mir-263b stem loop): involved in, IMP PMID:39777023
- mir-276a (mir-276a stem loop): involved in, IMP PMID:37702106
- mir-305 (mir-305 stem loop): involved in, IMP PMID:25367037
- Mkp3 (Mitogen-activated protein kinase phosphatase 3): involved in, IDA PMID:11742539
- mts (microtubule star): involved in, IGI with Akt, wdb PMID:18827008; IDA PMID:31167138
- PIP4K (Phosphatidylinositol 5-phosphate 4-kinase): involved in, IMP PMID:31091438
- Pp2A-29B (Protein phosphatase 2A at 29B): involved in, IMP PMID:27626673
- PRAS40 (Proline-rich Akt substrate 40 kDa): involved in, IGI with chico PMID:22264732
- Pten (Phosphatase and tensin homolog): involved in, IGI with Pi3K92E PMID:10556061; IGI with chico PMID:10556061; IMP PMID:10790335; IMP PMID:10823906; 4 more
- Ptp61F (Protein tyrosine phosphatase 61F): involved in, IMP PMID:10790335; IGI with InR PMID:21707536; IGI with InR PMID:23339871; IGI with InR PMID:24752400; 2 more
- Roc1a (Regulator of cullins 1a): involved in, IPI with Cul1, SkpA, slmb PMID:24068890
- Sdr (Secreted decoy of InR): involved in, IMP PMID:23307869
- sgg (shaggy): involved in, IDA PMID:21951762; IGI with chico PMID:31612862
- SkpA (SKP1-related A): involved in, IGI with InR PMID:24068890
- slmb (supernumerary limbs): involved in, IGI with InR PMID:24068890
- srl (spargel): involved in, IMP PMID:19910925
- STUB1 (STIP1 homology and U-box containing protein 1): involved in, IDA PMID:28431247
- Tl (Toll): acts upstream of, IGI with Ilp2 PMID:29514084; IMP PMID:29514084
- trbl (tribbles): involved in, IGI with Pi3K92E PMID:25329475; IGI with Pten PMID:25329475; IGI with Akt PMID:40292740
- Tsc1 (Tsc1): involved in, IGI with gig, InR PMID:11348592; IGI with InR PMID:11390358; IMP PMID:14645523; IMP PMID:20585550
- ush (u-shaped): involved in, IMP PMID:20005803
- wdb (widerborst): involved in, IGI with Pten PMID:18827008; IDA PMID:31167138; IBA
- wrd (well-rounded): involved in, IMP PMID:20444422

GO term: negative regulation of insulin receptor signaling pathway
Any process that stops, prevents, or reduces the frequency, rate or extent of insulin receptor signaling.
Identifier: GO:0046627
Synonyms: down regulation of insulin receptor signaling pathway; down-regulation of insulin receptor signaling pathway; downregulation of insulin receptor signaling pathway; negative regulation of insulin receptor signalling pathway
Parent terms: is a negative regulation of signal transduction; is a regulation of insulin receptor signaling pathway; is a negative regulation of cellular response to insulin stimulus
Regulates: negatively regulates insulin receptor signaling pathway
